microRNA set: RPL15
Species: Homo sapiens
Database: miEAA, NPInter mature

microRNAs (149):
hsa-miR-100-3p, hsa-miR-100-5p, hsa-miR-106a-3p, hsa-miR-1179, hsa-miR-1184, hsa-miR-1205, hsa-miR-1226-3p, hsa-miR-1234-3p, hsa-miR-1244, hsa-miR-126-3p, hsa-miR-1260a, hsa-miR-1260b, hsa-miR-1283, hsa-miR-1290, hsa-miR-1291, hsa-miR-1294, hsa-miR-130b-3p, hsa-miR-134-5p, hsa-miR-137-3p, hsa-miR-140-3p, hsa-miR-142-3p, hsa-miR-144-3p, hsa-miR-147a, hsa-miR-149-3p, hsa-miR-15b-3p,
hsa-miR-17-3p, hsa-miR-181a-3p, hsa-miR-181b-5p, hsa-miR-181c-3p, hsa-miR-181d-5p, hsa-miR-183-3p, hsa-miR-186-3p, hsa-miR-1912-3p, hsa-miR-199a-3p, hsa-miR-199b-3p, hsa-miR-19a-3p, hsa-miR-19b-1-5p, hsa-miR-200a-3p, hsa-miR-200b-3p, hsa-miR-2053, hsa-miR-206, hsa-miR-2116-3p, hsa-miR-2117, hsa-miR-219a-2-3p, hsa-miR-22-3p, hsa-miR-221-3p, hsa-miR-25-3p, hsa-miR-28-3p, hsa-miR-296-3p, hsa-miR-302b-3p,
hsa-miR-302d-3p, hsa-miR-3065-3p, hsa-miR-30a-3p, hsa-miR-30d-3p, hsa-miR-30e-3p, hsa-miR-3118, hsa-miR-3129-5p, hsa-miR-3133, hsa-miR-3136-5p, hsa-miR-3139, hsa-miR-3160-3p, hsa-miR-3166, hsa-miR-32-3p, hsa-miR-320a-3p, hsa-miR-320b, hsa-miR-320c, hsa-miR-320d, hsa-miR-328-3p, hsa-miR-329-3p, hsa-miR-330-3p, hsa-miR-331-3p, hsa-miR-342-3p, hsa-miR-34b-3p, hsa-miR-362-3p, hsa-miR-363-3p,
hsa-miR-367-3p, hsa-miR-380-3p, hsa-miR-424-3p, hsa-miR-425-3p, hsa-miR-4262, hsa-miR-4272, hsa-miR-4277, hsa-miR-4284, hsa-miR-4285, hsa-miR-4293, hsa-miR-4307, hsa-miR-4308, hsa-miR-4317, hsa-miR-4321, hsa-miR-4325, hsa-miR-4429, hsa-miR-450b-3p, hsa-miR-452-3p, hsa-miR-485-3p, hsa-miR-488-3p, hsa-miR-491-3p, hsa-miR-494-3p, hsa-miR-495-3p, hsa-miR-496, hsa-miR-497-3p,
hsa-miR-501-3p, hsa-miR-502-3p, hsa-miR-503-3p, hsa-miR-504-5p, hsa-miR-507, hsa-miR-511-5p, hsa-miR-514a-3p, hsa-miR-514b-3p, hsa-miR-515-3p, hsa-miR-519e-3p, hsa-miR-520d-3p, hsa-miR-520g-3p, hsa-miR-520h, hsa-miR-524-3p, hsa-miR-541-3p, hsa-miR-545-3p, hsa-miR-548l, hsa-miR-548m, hsa-miR-548p, hsa-miR-548u, hsa-miR-548x-3p, hsa-miR-557, hsa-miR-561-3p, hsa-miR-563, hsa-miR-567,
hsa-miR-576-3p, hsa-miR-577, hsa-miR-588, hsa-miR-590-3p, hsa-miR-595, hsa-miR-596, hsa-miR-603, hsa-miR-615-3p, hsa-miR-634, hsa-miR-648, hsa-miR-654-3p, hsa-miR-657, hsa-miR-663b, hsa-miR-665, hsa-miR-7-2-3p, hsa-miR-708-3p, hsa-miR-875-3p, hsa-miR-885-3p, hsa-miR-888-3p, hsa-miR-9-3p, hsa-miR-922, hsa-miR-92a-1-5p, hsa-miR-92b-3p, hsa-miR-943
